Organism: Gallus gallus
Source: Gene Ontology annotations
Aspect: cellular component
Evidence codes: IEA electronic annotation

Genes annotated directly (2):
- IL6ST (interleukin 6 signal transducer): part of, IEA
- IL6R: part of, IEA

GO term: interleukin-6 receptor complex
A hexameric protein complex consisting of two molecules each of interleukin-6, interleukin-6 receptor alpha chain, and gp-130.
Identifier: GO:0005896
Synonyms: IL-6 receptor complex
Parent terms: is a plasma membrane signaling receptor complex
